Organism: Homo sapiens
Source: GenCC gene-disease validity submissions

Genes (1):
- EIF2AK2 (eukaryotic translation initiation factor 2 alpha kinase 2): moderate (autosomal dominant, Ambry Genetics); moderate (autosomal dominant, Illumina) PMID:10933401 PMID:32197074; strong (autosomal dominant, Labcorp Genetics (formerly Invitae)) PMID:25363768 PMID:32197074; strong (autosomal dominant, G2P) PMID:32197074

Disease: leukoencephalopathy, developmental delay, and episodic neurologic regression syndrome
Identifier: MONDO:0030035
